GO term: phosphodiesterase I activity
Species: Candida albicans SC5314
Database: Gene Ontology annotations
Description: Catalysis of the sequential hydrolytic removal of 5'-nucleotides from the 3'-hydroxy termini of 3'-hydroxy-terminated oligonucleotides.
Identifier: GO:0004528
Parent terms: is a exonuclease activity; is a phosphoric diester hydrolase activity
Aspect: molecular function
Evidence codes: IEA electronic annotation

Genes annotated directly (1):
- APN2 (DNA-(apurinic or apyrimidinic site) lyase): enables, IEA
